# Spirurida Infections

Organism: Homo sapiens
Source: Enrichr library Rare Diseases GeneRIF ARCHS4 Predictions
Set type: genes associated with a disease
Resource: https://www.ncbi.nlm.nih.gov/gene/about-generif

Genes (200):
SLC15A3 LILRA2 NADK TNIP1 TLN1 FPR2 CXCR2 PPP1R18 NCF1C BCL6 LSP1 ARHGAP27 DOCK8 LCP1 LILRA6 WIPF1 CYTH4 PTPN6 ELL VSIR RHOG LITAF MYD88 CHST15 RELT
SLC12A6 DENND3 LGALS9 CEACAM3 EFHD2 SELPLG SPI1 NFAM1 TLR2 SIGLEC14 IL6R GRK2 RIN3 GMIP AOAH MX2 PPM1M P2RY13 LILRB2 CD300LB ITGAX CSF2RB MNDA EHD1 LCP2
TYMP AP5B1 PILRA GPSM3 HLA-C SECTM1 DOK3 WAS PLBD1 ADAM8 APBB1IP CXCR1 GLT1D1 CCR1 STAT6 SIGLEC9 AC018755.18 VNN2 ACSL1 SIRPB2 TREM1 ADGRE2 VASP CLEC4E HLA-A
ADGRG3 LILRB3 TNFRSF14 LYN TNFRSF10C AKNA ADCY7 PTPRE TBXAS1 CLEC7A ALOX5 SIGLEC5 ATG16L2 CYBB MYO9B ARRB2 NBEAL2 NINJ1 FMNL1 SMAP2 PROK2 IL10RA EVI2B TCIRG1 DPEP2
MAN2B1 STX11 TRIM25 MXD1 SSH2 LRRC25 NAMPT ELF4 DOCK2 TNFAIP2 CORO1A JAML NLRC5 PTPRC MYO1F THEMIS2 CFP CDC42SE1 NLRC4 IL17RA CD53 ARHGAP30 VAV1 MCL1 HLA-E
RNF149 MPEG1 APOBR RASSF2 DYSF TGFB1 RNF19B NCKAP1L EHBP1L1 SLC43A2 SIPA1 FPR1 PIK3AP1 CTSS C5AR1 GBP2 SIRPA TMEM127 TLR4 PTAFR SIRPB1 ABTB1 ADGRE5 STXBP2 PLCB2
HLA-B ARHGAP45 HRH2 LILRA1 FCGR2C TNFRSF1B STK40 PIK3CD NOD2 MGAT1 ZDHHC18 CCDC88B TAP1 MYO1G XPO6 OSCAR ARHGAP25 AQP9 PRKCD ARHGAP9 ITGAM FGD3 NCF1B SBNO2 NCF4
LAPTM5 ARHGAP4 NCF2 MMP25 MOB3A PIK3R5 GNAI2 PLEKHO2 HCK CD4 TLR8 PARVG HCLS1 NCF1 IL4R RPS6KA1 FGR HK3 ARAP1 BCL3 RASGRP4 CYTH1 MAP3K3 RASSF5 PSTPIP1
